Organism: Homo sapiens
Source: TISSUES (Jensen lab), knowledge channel; confidence from 1 to 5
Aspect: BrendaTissueOBO

Genes annotated directly (3):
- LTF (lactotransferrin): confidence 4, UniProtKB-RC
- PIP (prolactin induced protein): confidence 4, UniProtKB-RC
- SEMG2 (semenogelin 2): confidence 4, UniProtKB-RC

Term: seminal vesicle
Either of a pair of glandular pouches that lie one on either side of the male reproductive tract and in the human male secrete a sugar- and protein-containing fluid into the ejaculatory duct.
Identifier: BTO:0001234
Parent terms: is a internal male genital organ
